Disease: oculocutaneous albinism type VI
Species: Xenopus laevis
Database: Alliance of Genome Resources disease annotations
Description: An oculocutaneous albinism that has material basis in an autosomal recessive null mutation of the SLC24A5 gene on chromosome 15q21.1.
Identifier: DOID:0080614
Synonyms: OCA6; oculocutaneous albinism-6; OCULOCUTANEOUS ALBINISM TYPE 6; SLC24A5-RELATED CONDITION; SLC24A5-RELATED DISORDERS
Parent terms: is a Nonsyndromic Oculocutaneous Albinism
Evidence codes: IEA electronic annotation

Associated genes (2):
- slc24a5.L (solute carrier family 24 member 5 L homeolog): implicated via orthology, IEA based on SLC24A5 (Hsa)
- slc24a5.S (solute carrier family 24 member 5 S homeolog): implicated via orthology, IEA based on SLC24A5 (Hsa)
